Organism: Bos taurus
Source: Gene Ontology annotations
Aspect: biological process
Evidence codes: IEA electronic annotation

Genes annotated directly (1):
- SQSTM1 (sequestosome 1): involved in, IEA

Further genes annotated to more specific terms (163):
ADCYAP1, ADGRB1, ADIPOQ, AIDA, AKT1, AMER1, ANGPT1, ARL2BP, ARRB1, AXIN1, BAG2, BAG5, BEX3, BIRC2, BIRC3, BIRC7, BMI1, BRMS1, C3, CAMLG, CAPN3, CDK1, CDK12, CDK5RAP3, CEP63,
CEP78, CHP1, CIB1, CLIP3, COMMD1, CREBL2, CRTAP, CRY1, CTNNB1, CUL3, DAXX, DCUN1D1, DCUN1D2, DCUN1D3, DCUN1D5, DDRGK1, DERL1, DMTN, DNAJA1, DNAJC3, ETAA1, FABP4, FANCM, FBXO33, FBXO4,
FBXW7, FGF1, FGF2, FKBP1A, FLCN, FOXF2, FSCB, FXYD1, GABARAP, GNL3, GPS2, GSK3B, GSKIP, GTPBP4, HDAC3, HDAC8, HES1, HIF1A, HMGA2, HSPA5, HSPB1, IL15, IL34, INAVA, INSM1,
ISG15, ITGB1BP1, IVNS1ABP, KCTD10, LAPTM5, LEP, LOC767968, LRRK2, MAD2L2, MAP3K7, MARCHF7, MINAR1, MRNIP, MST1, MT3, MTBP, MUL1, MYDGF, N4BP1, NDFIP2, NHERF1, NOD2, NOP53, NXN, OGT,
OTUD4, PARK7, PARP10, PEF1, PHF23, PIAS1, PIAS3, PIAS4, PPIA, PRICKLE1, PRKCE, PRKCG, PRMT3, PRR5L, PSMD10, PTGS2, PTPN22, RABL3, RAC1, RACK1, RAP1A, RAP2C, RAPGEF2, RARRES2, RELA,
RHOA, RIPK2, RWDD3, SENP2, SESN2, SIRT7, SMG8, SOCS4, SOCS5, SPOPL, SPRTN, SPRY2, SPSB4, STK38, STRADA, SVBP, TBC1D7, TCF25, TNFAIP3, TNIP1, TPPP, TRIB2, TRIB3, TRIM21, TTC36,
UBB, UBE2S, UBQLN1, UBXN1, UFL1, USP4, VCP, VEGFA, VPS28, WFS1, WNK1, ZC3H12A, ZGPAT

GO term: regulation of protein modification process
Any process that modulates the frequency, rate or extent of the covalent alteration of one or more amino acid residues within a protein.
Identifier: GO:0031399
Parent terms: is a regulation of protein metabolic process
Regulates: regulates protein modification process
Child terms with annotated genes: regulation of protein phosphorylation (55); regulation of protein glutathionylation (1); negative regulation of protein modification process (68); positive regulation of protein modification process (90); regulation of protein deacetylation (2); regulation of post-translational protein modification (108); regulation of protein lipidation (1)
